TG(22:5(4Z,7Z,10Z,13Z,16Z)/18:3(6Z,9Z,12Z)/20:4(8Z,11Z,14Z,17Z))
Homo sapiens, Harmonizome dataset HMDB Metabolites of Enzymes

Link: http://www.hmdb.ca/metabolites/HMDB55040
Set type: metabolite
Association: protein-metabolite associations by manual literature curation
Measurement: association by literature curation

Genes (34):
APOA1 APOA4 APOA5 APOB APOC3 APOE CD36 CEL CES1 CETP CPT1A CPT1B CPT2 DGAT1 DGAT2 LIPA LIPC LIPE LIPF LIPG LPL MGLL MOGAT1 MOGAT2 MOGAT3
MTTP P4HB PLB1 PNLIP PNLIPRP1 PNLIPRP2 PNPLA3 PNPLA4 SLC27A1
